GO term: urea metabolic process
Species: Rattus norvegicus
Database: Gene Ontology annotations
Description: The chemical reactions and pathways involving urea, the water soluble compound O=C-(NH2)2.
Identifier: GO:0019627
Synonyms: urea metabolism
Parent terms: is a small molecule metabolic process; is a nitrogen cycle metabolic process
Child terms with annotated genes: urea cycle (11)
Aspect: biological process
Evidence codes: ISO sequence orthology

Genes annotated directly (3):
- Ifng (interferon gamma): acts upstream of or within, ISO
- Hs3st3a1 (heparan sulfate-glucosamine 3-sulfotransferase 3A1): acts upstream of or within, ISO
- Hs3st3b1 (heparan sulfate-glucosamine 3-sulfotransferase 3B1): acts upstream of or within, ISO

Further genes annotated to more specific terms (11):
Agmat, Arg1, Arg2, Asl, Ass1, Cps1, Fh, Htt, Nags, Nr1h4, Otc
